Transcription factor: PBX2 (PBX homeobox 2)
Species: Homo sapiens
Database: ChEA3, ReMap ChIP-seq library
Content: genes near the strongest ChIP-seq peaks of the factor, merged over experiments

Putative targets (1453):
MIR10A, HOXB4, MIDN, FLAD1, MIR4258, CKS1B, CIRBP, SHC1, LENEP, NOS3, REXO1, ATP5F1D, HOXB5, LINC00880, KLF16, KCNH2, GPR84, CIRBP-AS1, CBARP, HOXB-AS2, HOXB3, HOXB6, LAPTM5, ZBTB7B, ATG9B,
NAIF1, SLC25A25, PYGO2, ZNF385A, FAM174C, DBP, LINC01977, ABCB8, HOXB-AS3, CLDN6, CA11, TNFRSF12A, THOC6, HCFC1R1, NAB2, NEMP1, BHLHE40-AS1, RNF5, SSBP4, AGPAT1, CLDN9, MIR6833, MBLAC1, CBX4, HOXB8,
SHMT2, TAF6, CNPY4, BHLHE40, TRIB3, AGER, HOXB2, COXFA4L2, ZFPM1, MIR4420, LINC01816, ICAM5, NFE2, COPZ1, HOXB-AS1, MIR6721, LTBP4, MIR5189, MIR4666A, PBXIP1, ARVCF, TANGO2, FKBP2, ISYNA1, ICAM4,
PBX2, PRICKLE3, H2BC26, H2AC25, ADGRB2, BTG2-DT, BTG2, PPP1R14B, PLP2, LAMTOR4, MIR6791, C2CD2L, GPR108, TRIP10, MIR152, ST6GALNAC4, STIM1, KIAA0513, COPZ2, MIR4687, MIR3188, MCM7, C3, AP4M1, YWHAG,
JUND, TUBB1, HNRNPA1, TRMT112, PRDX5, CBX5, RN7SL744P, TNFAIP3, DPAGT1, H2AX, PIP5KL1, RPL18, ASIC4, PRF1, SPHK2, LINC01353, BICDL2, VEGFB, DRAXIN, MAD2L2, GP1BB, MIR4254, ST6GALNAC6, DDIT4-AS1, DDIT4,
MIR4658, DPM2, RTN2, NXPH4, SLC17A7, LINC01962, SLC6A6, EGFL8, PLCB3, ESRRA, GPSM3, SH2D6, RHOG, DNAJC4, CAPG, PIEZO1, TRAPPC14, H4C2, HES1, H3C2, RNF187, ACTB, MALAT1, LINC01011, NQO2,
ALDH16A1, LSM4, NFE2L1, H2AC4, PPM1N, PIH1D1, HSP90AB1, VASP, LINC00881, CBX8, CTSZ, LINC01714, RNU1-7P, ID2, KLF6, EPB41, MIR106B, ID2-AS1, MIR93, MIR25, CATSPERZ, MIR148B, NAV2-AS3, ISOC2, TRPT1,
CPNE5, TRIM7, NUDT22, IRF2BP2, LRRC25, RN7SL215P, H4C1, MIR4692, VAMP5, SEPTIN5, ATP5F1E, HOXB9, GPR137, G0S2, SNORA28, SACK1E, MAGIX, RNU6-950P, LINC01485, ABCA7, H3C1, CCDC9, ZGLP1, SMAD3, EFNA2,
IQCN, ERCC1, HSPG2, RNF181, EIF5, TGM2, LINC01431, SDF2L1, ICAM1, LINC02213, MAF1, NRSN2-AS1, ARID3A, RBCK1, CLEC11A, ASIC3, NXT1, MIR23A, MIR27A, CSNK1D, SLC29A1, MIR24-2, CLCN6, GLI1, COPS6,
PER1, H4C5, ZNF627, GSE1, ELOF1, ANKRD33, NRSN2, HINFP, CRPPA, KISS1R, RNU6-560P, RNA5SP124, HOXB-AS4, RN7SL251P, SP6, H2BC8, VSIR, LAMB3, MTHFR, H2AC8, H1-1, ACVRL1, GZF1, WDR97, BBC3,
HCG20, FLT3LG, CCDC116, CDC37, GMPPA, SHARPIN, PDIK1L, SYP-AS1, STAC3, LRP1, MIR5093, SERPINB6, IER3, BCR, LINC02489, P2RX7, CIC, TMEM141, ODAD1, ARAP1, RN7SL353P, ZDHHC7, MAP3K6, MT-TK, MT-ATP8,
MT-ATP6, MT-CO2, MT-TD, MT-TS1, LINC00656, YDJC, STARD10, DMBX1, EMP3, FOSB, GAL3ST4, MT-CO3, MAP1LC3B2, MT-CO1, MT-TY, MT-TC, MT-TN, MT-TA, MT-TW, MT-TG, HMBS, RNU6-502P, MT-ND3, DRC10, TPCN1,
CCDC88B, H2BC7, AGTRAP, HEXIM1, HCG11, MT-TR, TMCC2, MT-ND4L, EIF1, IER3-AS1, H2AC7, PPP1R15A, MT-ND4, EFNA3, FLOT1, VAMP2, DYNLT4, BTBD19, GFY, MKNK1-AS1, MMP25, MT-ND2, CREB3L1, MT-TM, MT-TQ,
RN7SL174P, USP39, MRFAP1L1, XXYLT1-AS2, MT-TI, ECE1, PTH2, BAD, LINC00677, AFDN, RALGDS, ZNF775, TMEM150A, AFDN-DT, KLF9, LINC01841, SESN2, PPT2-EGFL8, INHBE, HMGN4, MYMX, CLIC1, CISD3, MIR4647, H2BC3,
SHANK1, RNA5SP440, SYP, R3HDM4, PDE4A, MT-ND1, MSH5, TNFAIP2, KCNK4, MT-TH, MT-TL1, NR1D1, TENT5B, MSH5-SAPCD1, BCL3, PPT2, MT-TS2, HOXC-AS1, MT-TL2, LINC00173, MT-ND5, JUNB, H3C4, H3C3, PCBP1-AS1,
PRRT1, NANOS3, TNNI3, BTN1A1, RN7SL36P, MIR301B, TECR, PPFIA3, PLK3, RNU6-487P, PLEKHA4, DHRS3, FDX2, RNU6-927P, CCDC183, MIR130B, MIR146B, C19orf73, MIR7155, CUEDC2, ADGRE5, HOXB1, DDAH2, SPRYD3, FLOT2,
ZNF628, C10orf105, ATP6V0C, MIR1909, STAT6, LINC01970, MIR5684, CYC1, HOXC-AS2, ZMYND8, DHRS13, SREBF1, KDM6B, LINC01094, MBNL1-AS1, ADGRG3, MT-RNR2, MT-TV, LINC01132, TRIM41, CPEB4, SLC4A2, ADAMTS14, RNA5SP75, SLC34A3,
NUP62, MIR4638, IL4I1, SWSAP1, RNF224, MIR639, RNA5SP443, SERPINH1, MIEF1, TBX1, DNAJB1, ITPKC, ANKRD11, TIGD3, BMF-AS1, MIR6787, CNN2, ATF5, SPG7, CYSRT1, STX2, CUTA, BLOC1S4, FAM78A, TMEM107,
MIR196A1, ZFP36L1, FOXH1, PLPP7, MATN1, REPIN1, LYL1, GREP1, COTL1, SYNGAP1, MGAT3-AS1, LTBP3, COQ8B, DNAAF3, HOXC9, RAP1GAP, ID3, SP2, PPP1R16A, HPCAL4, RNU6-195P, CNOT12, MIR4736, RAB11FIP1, C10orf95-AS1,
P4HA2, SLC22A4, SLC3A2, CDK5, HOXC8, AGBL5-AS1, SNHG1, SH2D3C, MT-RNR1, PPIE, MIR4530, SLC25A45, SNORD118, H3C6, SNORD25, MT-TF, MIR5188, ZFP36, MT-ND6, IER5L, MIR29B2CHG, SLC2A1-DT, TMSB4X, MIR4751, SNORD26,
SLC2A1, MT-TE, RNA5SP478, ZP3, MT-CYB, CCDC85B, PHF1, SHKBP1, MIR185, SNORD27, MIR6088, TLCD1, CD52, RTN4, GLRX5, UBXN11, SNORD28, C10orf95, SLC35B2, SCARNA13, HSD11B1, NEK8, FCN3, CDT1, FBXO6,
ABALON, LINC02212, PRKACA, FIBP, CDC42BPG, RHPN1, UBC, KIFC2, MIR6883, RHPN1-AS1, SUPT4H1, HOXB7, FHOD1, DDA1, SNORD30, ABHD17A, H4C9, RNF208, ZFTRAF1, HRC, AMN1, DVL2, UNC5B-AS1, ZNF3, RPL13A,
BORCS6, CDK5RAP3, ABHD8, H1-2, AGBL5-IT1, SNORD22, MIR142, NUMBL, DRC7, TSLIG3C, RNU7-107P, PRDX2, PHF23, GIPC1, SNHG10, RASIP1, CDKN1C, AGBL5, TUBB4B, ACTN4, RN7SL513P, SPDEF, SLC67A1, H2BC12, SPACA4,
PLEKHG2, H2AC12, CCDC26, C19orf48P, SHISA7, KCNG1, ZNF865, PITX1, MIR3143, ERF, MT-TT, ZNRD2-DT, ZNRD2, FRMD8, H2AC11, LY6G6C, RN7SL466P, DLGAP1-AS2, RANBP3, MIR3190, ATP8B3, PLA2G2C, UBXN10, MT-TP, SNORD32A,
H2BC11, LINC01271, LINC02255, CLDND2, MIR196A2, IZUMO1, PRELID3B, MIR3189, FIZ1, HSPA1B, GABARAP, LIN7B, LINC01348, SNORD88C, LINC02912, SNORD4B, SETD5, MIR4726, MIR8085, WDR81, ZNF524, PITX1-AS1, LRP1-AS, NHSL3, ETFB,
TMEM9, HEXIM2, TNNT1, SNORD33, THUMPD3-AS1, TMEM214, SNORD42A, LINC02525, TMEM277P, MIR22HG, GADD45A, KIF5A, DCTN2, NKG7, S100P, KCNN3, TERF2, SYTL1, GZMM, SNORD34, BCL2L1, MIR22, LCN15, INAFM1, FAM89B,
SLC25A42, SNORD35A, ZFYVE28, FALEC, EPIST, HOXC6, EXOC3L4, NKPD1, SNORD88A, MPIG6B, KRT15, ZNF79, HSD17B1, BGLT3, TMEM88, SNORD88B, CFAP99, MAP3K14, UCP3, LINC02038, FOSL1, FERMT3, SNORD4A, CREG1, TSPOAP1,
RNU6-2, YIF1B, RN7SL811P, RNA5SP449, CXXC5-AS1, GSTP1, MIR324, C1orf167, LINC01778, MYLK4, EMILIN1, SLC16A3, MIR5191, OST4, TMEM259, SCYL1, HSPA1A, HBG1, KRT19, SLC67A1-AS, MIR6510, DLL4, LBX2, RNY4P36, POLR3GL,
SSRP1, HOXC4, ANKRD34A, LBX2-AS1, HSPA1L, WRNIP1, SERTAD1, KHK, EHF, FUZ, HGH1, CHIT1, UFSP1, RNU5E-6P, LY6G6D, ASF1B, SMAD7, EFNA4, PCGF1, TRPM4, ZNF683, SERTAD3, RNASEH2A, RN7SL284P, LINC02029,
MIR4286, ALDOA, MED25, AMDHD2, HPCAL1, RPS11, GPAA1, LINC01270, RNU6-471P, STXBP2, SCRT1, BAZ2A, LY6G6E, DLG4, JADE2, INAFM2, RARA, MARCHF9, CTSW, PSD, LINC02481, RNA5SP392, RPS10P7, TLCD3B, RAD23A,
NT5C1A, MIR223, RN7SL326P, CCDC106, SCRN2, P2RX4, TNF, UCP2, RN7SL126P, RN7SL862P, MXRA7, KCNK6, PRKAR2B, CALR, C19orf33, LIM2, P2RX3, BAHCC1, ACP5, MIR6515, SLC30A1, MIR4761, CDK4, BLVRA, C19orf84,
MRPL34, COASY, CYB5D1, SNHG32, TLCD2, CYRIA, SNORD35B, TET3, DGAT1, AP1S1, FKBP5, SNORD42B, C8orf74, AK1, RNU6-227P, MIR6847, MIR4653, CXXC5, FAM110D, CREB3L4, FCRLB, LIX1L, SYT5, MAFG, BEST1,
MILIP, LY6G6F, SDC3, BSG, TUBB, MIR6737, EHBP1L1, ARHGEF19, SPACDR, CDK9, RARRES2, MIR6782, LTA, LIN37, SNORD48, CCRL2, SPATA20, ZNF580, ZNF581, BMF, SOCS1, RNU6-9, TXNIP, MIR3960, ABHD16A,
SLC39A1, MED16, FLNC-AS1, C14orf93, HBD, RN7SL237P, ATP6V1F, SLC68A1, H4C4, SLC2A8, FTH1, TRAPPC6A, LTB, MIR6775, SH2D3A, PEAR1, EXOSC4, CD164L2, RMI2, PLCD3, U2AF1L4, MIR4646, SAMD11, VGF, RN7SL262P,
CSRP1, ACADVL, BLOC1S3, PLPPR2, PSENEN, ANKRD33B, HSPB6, ECM1, LMBR1L, HOOK2, PROSER3, ITPR1, TUT1, TUBB2A, TRMT1, FUT1, MIR671, WSCD2, NAGLU, RBP5, ACP4, SLC9A5, LRRN2, NACC1, HSPB1,
LINC00870, IKBKE-AS1, UBTF, ST8SIA6, SCARB1, RN7SL541P, CCDC9B, ITPR1-DT, CA12, FGF21, TLX2, SPRED3, GPC2, ATXN7L3, CBX2, NOL4L-DT, MAPK1, RPL23A, TMEM250, CLSTN3, HNRNPLL, RNU6-236P, ZEB2-AS1, LIPC, GGN,
MIR4750, STAG3, ST3GAL2, GADD45GIP1, PCP2, MGAT1, RNU2-23P, GBGT1, SNORD52, HOXC-AS3, AKAP8L, RN7SKP249, EPOR, PIK3CG, ACBD4, RARA-AS1, ZNF784, SIRT7, MEF2D, EFEMP2, NAT14, QSOX2, LINC02568, TSPOAP1-AS1, IGF2R,
PTTG1IP, SFXN3, FARSA, ACHE, GBA1, CD151, MIR4492, IGSF23, MDC1, ARRB1, LST1, PDZD7, MFSD12, HOXC10, TBC1D17, ZEB2, MATN1-AS1, CDKN1A, ATG16L2, RASSF5, ZNF747, LINC03040, ZNF579, DLGAP1-AS1, RN7SL636P,
PNKP, CRTC2, AKT1S1, UNC13D, C2orf68, PRR15L, DUSP12, AGAP2, RNU7-1, ATF4, SLC1A5, ELL, LINC00837, ELP5, UPK2, PANDAR, CRACR2B, HMG20B, CREB3L2, C12orf57, CALCOCO1, MARS1, NDUFV1-DT, C6orf47, PCGF2,
IGFLR1, DGUOK-AS1, CSNK2B, RN7SL649P, C1QTNF6, CHPF2, PRKCB, NDUFV1, MIR6124, RN7SL836P, GDPD5, MIR150, YIF1A, CDC34, PTPN6, GPANK1, TMBIM1, KCNN4, MFRP, BCL9L, GIPR, RAB34, GATA2, IER2, FBXL15,
LSM2, STX10, RN7SL709P, AKR1D1, PCYT2, PIGR, GSK3A, CIMIP2A, AHDC1, CD22, IER5, EPAS1, RN7SL471P, RASGRP4, PPP1R35, MTA2, SOCS3, TNXB, LPAR5, LY6G5B, MIR6855, SLC49A3, CPLANE2, CNIH2, GUCA1B,
PLAU, DNASE2, LDB1, PRR7-AS1, CTDNEP1, MGAT3, HMGA1, PRR7, TNIK, LY6G5C, PNPLA2, MIR6757, GASAL1, SYVN1, BMP2K, C6orf47-AS1, FTL, TMUB1, DUSP1, JARID2-AS1, HLA-DMA, MIR612, PGPEP1, FBXO2, MIR6835,
POLR2L, BRD2, ARHGEF19-AS1, GATA2-AS1, JTB, SNORD59A, FARSA-AS1, AGAP3, LINC01556, TSPAN4, ARMC12, CNN1, GNG8, PTPRJ, B4GALT5, LAPTM4A, RNU6-921P, PMVK, FASTK, MAG, BEST4, TNP2, PSMG4, UNC5B, MLLT6,
ADGRF3, SRRT, TOP1MT, RAB8B, RNF157, PTOV1, HDAC7, TUBB2B, MRPL55, MIR4740, MLX, AUP1, DAND5, FLNC, ARL8A, HTRA2, TMEM151A, DERL1, TBC1D31, PPP4C, MLXIP, LCN8, FPR3, CMBL, PPIL2,
PTOV1-AS1, EEF1G, KLF1, TFR2, IL19, STAP2, LINC02543, MIR1470, WBP2, RABL6, EML2, MMP25-AS1, FOSL2, DQX1, H3-4, ENTREP3, LINC01398, ANO8, BRD7, JARID2, ATP5F1B, WIZ, STPG1, NIPAL3, MINDY1,
RHOF, MIR1205, HBB, PRUNE1, GTPBP3, CCDC142, LINC00963, CMIP, SACK1A, LINC00877, TMEM105, MPND, KLK1, KRT13, NECAB2, ANXA9, TTC31, CRABP2, C1QTNF5, FAM89A, MAPKAPK2, KIFC1, FBXO44, WDR74, RNU2-2,
CRYBG2, DHH, CDHR2, LINC01089, C12orf76, ZNHIT2, NFKBIE, PYCR1, BTN3A2, C3orf18, P4HB, SETD1B, NAV1, ORAI3, SPMIP3, LINC01703, MIR4472-2, FAM53B-AS1, LINC01843, NCR3, RN7SL619P, ARHGAP45, DDR1, KAZALD1, PTOV1-AS2,
C1orf35, STIP1, PRM3, FKBPL, DLG5, IRF1, NRARP, ADAMTS4, CDC42EP4, MIR4749, FGFRL1, MIR3193, UBAC1, RNF24, TMEM198, MIR3917, DDR1-DT, MIR181C, LINC02457, MIR7152, RNU6-850P, MIR4505, PET100, GPR32, EPN3,
GCDH, PLCB2, LINC02139, GUK1, NDUFS2, ZNF572, STMN1, PKMYT1, ROM1, GUCA1A, ID1, AURKB, MTCL2, LINC00534, WBP1L, TCAP, PSMB3, ADGRG1, HEMK1, MRPL53, FZD4, ARHGDIA, CHPF, TSPAN31, PRKCZ-AS1,
TM7SF2, XAB2, LINC00184, MIR181D, MBD4, USP3, MIR6751, MRPL4, ATF6B, NCOR2, ZNF710-AS1, ZNF768, TACR2, CGREF1, PIK3C2B, DNAJC6, NES, PLCG2, IFT122, ZSWIM1, CCM2, MOSPD3, JOSD1, U2AF2, EML3,
MRPL49, FAAP20, PIM1, MED29, MIR6800, DEPP1, NDST1-AS1, NDST1, MIR4734, EHD1, FAU, FCMR, MRPL28, ITGB3, OSGIN1, ISG20L2, PAF1, MYCL, MIR6848, SYNGR3, MAN2A2, METTL25B, LINC01517, RPL41, DLG5-AS1,
MOGS, RN7SL236P, CCDC183-AS1, MICAL2, ZC3H10, ESYT1, LINC01992, PA2G4, SETD1A, H1-3, VAMP8, PTPN7, GGCX, ITGA5, ZNF358, PSD2-AS1, AP2S1, CORO1C, LINC00243, NPB, SNHG15, NEU1, TSC22D4, BAX, PNMT,
RNU6-1243P, RNU7-186P, BAIAP2-DT, RNU6-485P, STPG3, PIGV, RNF44, RN7SL79P, SPDYC, MIR6799, ZBED10P, ARRDC2, BAIAP2, RNU6-993P, MYLIP, TTC39A-AS1, LHX3, KCTD2, GTPBP1, VAV1, FPR1, TEPSIN, PCOLCE-AS1, NDUFAF8, CDR2L,
SRXN1, PRM2, MIR642A, ZSWIM3, ACOT8, MIR6729, HRAS, RIPOR3, LINC01354, CFL1, SERTAD2, PRELID2, LRRC56, SSC5D, AIP, RAB36, H2BC13, RNU6-362P, MAMSTR, H4C8, CATSPERG, CYB561, H2AC13, APRT, RAB1B,
PSMB5, ABHD1, MRGBP, RSPH14, SNORA52, CHMP2A, MIR5004, SCAMP3, SPATA25, JMJD6, ST6GALNAC1, METTL23, STXBP5, MIR548S, TMEM273, MIR4640, PTGIR, STARD3, TSPAN15, MIR649, SLC7A4, SMIM29, PHYHIP, LINC02176, JUP,
KNCN, TRNP1, MRTFA, NOC2L, STXBP5-AS1, PRCC, SNORA9, NBEAL2, FOS, MIR5695, VEGFA, PCOLCE, MIR6794, RENBP, HES4, EML2-AS1, SNAI1, IL40, SYCE2, NYNRIN, BAG6, MIR200CHG, GIPC3, CTSA, MMP24OS,
EMC9, H3C10, TXNDC2, ROR2, LRRC74B, ADAMTSL4, MRPL24, ISG15, STPG3-AS1, CTRC, GNA11, CDKN1B, RNA5SP252, CD63, RPL35, PRX, APOM, ARPC5L, KLHL17, C6orf132, PIDD1, EEIG1, TRAF4, RGL2, RPLP2,
RNU7-169P, ARHGEF2, EFHD2, FSCN1, NEURL2, RETN, MIR200C, SCARNA2, ZNF598, PRMT1, ODF1, PSME1, MAP7D1, ATP5PD, NPW, ZCCHC24, TRAPPC3, CSRNP1, RDH5, LINC02354, DSTYK, ACTR3C, NTN5, NEAT1, MIR145,
RNU7-55P, MUS81, UBE2M
